Transcription factor: ZNF426 (zinc finger protein 426)
Species: Homo sapiens
Database: TransmiR v3, ChIP-seq

Level 1: binding at a predicted promoter (32):
- hsa-mir-567
- hsa-mir-4765
- hsa-mir-4722
- hsa-mir-1291
- hsa-mir-6741
- hsa-mir-3928
- hsa-mir-3648-1
- hsa-mir-548f-5
- hsa-mir-10401
- hsa-mir-3908
- hsa-mir-626
- hsa-mir-6724-3
- hsa-mir-3145
- hsa-mir-6796
- hsa-mir-6851
- hsa-mir-1294
- hsa-mir-4701
- hsa-mir-5687
- hsa-mir-12136
- hsa-mir-4506
- hsa-mir-6736
- hsa-mir-3660
- hsa-mir-365a
- hsa-mir-193b
- hsa-mir-3529
- hsa-mir-3646
- hsa-mir-3127
- hsa-mir-6724-1
- hsa-mir-3915
- hsa-mir-4491
- hsa-mir-4727
- hsa-mir-4488
